# GGCUCAG

Organism: Mus musculus
Source: miEAA, miRBase Seed family mature

microRNAs (6):
mmu-miR-24-3p, mmu-miR-5124b, mmu-miR-6361, mmu-miR-6369, mmu-miR-6410, mmu-miR-6413
